Organism: Arabidopsis thaliana
Source: Gene Ontology annotations
Aspect: biological process
Evidence codes: IBA biological aspect of ancestor; IDA direct assay; IEP expression pattern; IGI genetic interaction; IMP mutant phenotype; TAS traceable author statement

Genes annotated directly (53):
- ABA3 (molybdenum cofactor sulfurase (LOS5) (ABA3)): acts upstream of or within, IMP PMID:10950871
- ABI4 (Integrase-type DNA-binding superfamily protein): acts upstream of or within, IMP PMID:10950871; IMP PMID:19392689
- ABR1 (Integrase-type DNA-binding superfamily protein): acts upstream of or within, IEP PMID:16227468
- ASN1 (glutamine-dependent asparagine synthase 1): acts upstream of or within, IEP PMID:16463203
- AT1G12000 (Phosphofructokinase family protein): involved in, IBA
- AT1G12080 (Vacuolar calcium-binding protein-like protein): acts upstream of positive effect, IEP PMID:17145720
- AT1G19200 (cyclin-dependent kinase, putative (DUF581)): involved in, IEP PMID:26442059
- AT1G20950 (Phosphofructokinase family protein): acts upstream of or within, IEP PMID:16463203 | involved in, IBA
- AT1G22160 (senescence-associated family protein (DUF581)): involved in, IEP PMID:26442059
- AT1G53885 (linoleate 9S-lipoxygenase-4 protein, putative (DUF581)): involved in, IEP PMID:26442059
- AT1G53903 (linoleate 9S-lipoxygenase-4 protein, putative (DUF581)): involved in, IEP PMID:26442059
- AT1G67890 (PAS domain-containing protein tyrosine kinase family protein): acts upstream of or within, IMP PMID:25324504
- AT1G76550 (Phosphofructokinase family protein): involved in, IBA
- AT3G22550 (NAD(P)H-quinone oxidoreductase subunit, putative (DUF581)): involved in, IEP PMID:26442059; IEP PMID:35385724
- AT3G55650 (Pyruvate kinase family protein): involved in, IEP PMID:39367257
- AT3G55810 (Pyruvate kinase family protein): involved in, IEP PMID:39367257
- AT3G59370 (Vacuolar calcium-binding protein-like protein): acts upstream of negative effect, IEP PMID:17145720
- AT3G63210 (mediator of aba-regulated dormancy protein (DUF581)): involved in, IEP PMID:26442059
- AT4G17670 (senescence-associated family protein (DUF581)): involved in, IEP PMID:26442059
- AT4G37220 (Cold acclimation protein WCOR413 family): acts upstream of or within, IEP PMID:16463203
- AT4G39795 (hypothetical protein (DUF581)): involved in, IEP PMID:26442059
- AT5G20700 (senescence-associated family protein, putative (DUF581)): involved in, IEP PMID:26442059
- AT5G41670 (6-phosphogluconate dehydrogenase family protein): acts upstream of or within, IEP PMID:16463203
- AT5G47060 (hypothetical protein (DUF581)): involved in, IEP PMID:26442059
- AT5G49470 (PAS domain-containing protein tyrosine kinase family protein): acts upstream of or within, IMP PMID:25324504
- ATARCA (Transducin/WD40 repeat-like superfamily protein): acts upstream of or within, IMP PMID:25489024
- CIPK8 (CBL-interacting protein kinase 8): acts upstream of or within, TAS PMID:18798873
- DYL1 (dormancy-associated protein-like 1): acts upstream of or within, IEP PMID:16463203
- EIR1 (Auxin efflux carrier family protein): involved in, IEP PMID:19223973
- GASA6 (Gibberellin-regulated family protein): acts upstream of or within, IEP PMID:16463203
- GP ALPHA 1 (G protein alpha subunit 1): acts upstream of or within, IGI with RGS1 PMID:17951432
- GPT2 (glucose-6-phosphate/phosphate translocator 2): acts upstream of or within, IEP PMID:16463203
- IPK2BETA (inositol polyphosphate kinase 2 beta): involved in, IEP PMID:29216370
- KIN10 (SNF1 kinase homolog 10): involved in, IDA PMID:19302419
- KOB1 (elongation defective 1 protein / ELD1 protein): acts upstream of or within, IMP PMID:14742875
- LARP1a (LA RNA-binding protein): involved in, IMP PMID:33054972
- MEE51 (Phosphofructokinase family protein): involved in, IBA
- NIP5;1 (NOD26-like intrinsic protein 5;1): involved in, IEP PMID:39367257
- OEP16-1 (outer plastid envelope protein 16-1): acts upstream of or within, IEP PMID:16463203
- PGK (phosphoglycerate kinase): involved in, IEP PMID:16199612
- PGN (Tetratricopeptide repeat (TPR)-like superfamily protein): acts upstream of or within, IMP PMID:21653783
- PRL1 (pleiotropic regulatory locus 1): acts upstream of or within, IMP PMID:9765207
- PUM23 (pumilio 23): acts upstream of or within, IEP PMID:21143677
- RGS1 (REGULATOR OF G-PROTEIN SIGNALING 1): acts upstream of or within, IMP PMID:15313575; IMP PMID:17951432
- SAG12 (senescence-associated gene 12): involved in, IEP PMID:10579486
- SR1: involved in, IEP PMID:25058458
- SUS1 (sucrose synthase 1): involved in, IEP PMID:10567234
- SWEET16 (Nodulin MtN3 family protein): involved in, IEP PMID:24028846
- TAG1 (membrane bound O-acyl transferase (MBOAT) family protein): acts upstream of or within, IMP PMID:12114588
- TIF3H1 (translation initiation factor 3 subunit H1): involved in, IMP PMID:15548739
- TMT1 (tonoplast monosaccharide transporter1): involved in, IEP PMID:17158605
- TMT2 (tonoplast monosaccharide transporter2): involved in, IEP PMID:17158605
- TRA2 (Aldolase-type TIM barrel family protein): acts upstream of or within, IDA PMID:32564178

Further genes annotated to more specific terms (21):
ABF2, VIK, AT1G27595, AT5G25560, SBE2.1, AT3G19940, bZIP1, GNC, AT4G26410, BZO2H3, AT1G27570, bHLH34, NAC060, BZIP9, AT4G00250, AT4G00238, HXK1, VAB1, bHLH104, SBE2.2, RPT5B

GO term: response to glucose
Any process that results in a change in state or activity of a cell or an organism (in terms of movement, secretion, enzyme production, gene expression, etc.) as a result of a glucose stimulus.
Identifier: GO:0009749
Synonyms: response to glucose stimulus
Parent terms: is a response to hexose
Child terms with annotated genes: cellular response to glucose stimulus (21)
